# protein phosphatase regulator activity

Organism: Xenopus tropicalis
Source: Gene Ontology annotations
Aspect: molecular function
Evidence codes: IBA biological aspect of ancestor; IEA electronic annotation; ISS sequence or structural similarity

Binds to and modulates the activity of a protein phosphatase.

Genes annotated directly (4):
- arpp19 (cAMP regulated phosphoprotein 19kDa): enables, ISS
- cnep1r1 (CTD nuclear envelope phosphatase 1 regulatory subunit 1): enables, ISS
- ensa (endosulfine alpha): enables, ISS
- ppp2r2d (protein phosphatase 2 regulatory subunit B, delta): enables, IEA; ISS; IBA

Genes annotated directly: enables, IEA (10):
ppp1r14b, ppp1r14c, ppp1r16a, ppp1r3b, ppp2r5a, ppp2r5b, ppp2r5c, ppp2r5e, ppp4r3a, ppp4r3b

Genes annotated directly: enables, IEA; IBA (4):
ppp4r2, ppp2r2a, ppp2r2c, ppp2r2b

Genes annotated directly: enables, IBA (15):
ppp2r1a, igbp1, ppp2r3a, ppp6r1, ppp4r4, wbp11, ppp6r3, ppp4r1, LOC100489802, ppp1r15b, LOC105946907, ppp2r1b, ppp4r1l, ppp6r2, cntrl

Further genes annotated to more specific terms (25):
rcan1, ppp1r16b, phactr4, pabir2, ppp1r12a, tiprl, rcan2, ppp1r1b, phactr1, ppp1r17, phactr2, ppp1r12c, ptpa, ppp1r14a, ppp1r1a, ppp1r11, ppp1r2, phactr3, ppp3r1, ppp1r1c, pabir3, ppp1r14d, ppp1r26, ppp1r8, LOC100487727

Identifier: GO:0019888
Parent terms: is a phosphatase regulator activity
Child terms with annotated genes: protein phosphatase inhibitor activity (17); calcium-dependent protein serine/threonine phosphatase regulator activity (3); myosin phosphatase regulator activity (5); protein phosphatase activator activity (9)
